Organism: Homo sapiens
Source: MSigDB 2026.2.Hs, GO biological process

Members (60):
ANKFN1 ARHGEF2 ASPM BCCIP CCDC66 CDK5RAP2 CENPA CFL1 CLASP1 CLASP2 DCTN1 DYNC1H1 DYNLT1 ENKD1 ESPL1 FMN2 GJA1 GNAI1 GPSM1 GPSM2 HDAC3 HTT INPPL1 INSC ITGB1
KASH5 KAT5 KHDC3L KIF25 KPNB1 LLGL1 LLGL2 MAP4 MAPRE1 MISP MOS NDC80 NDE1 NDEL1 NLRP2 NLRP5 NLRP7 NSFL1C NUMA1 NUSAP1 OOEP PADI6 PAFAH1B1 PKHD1 SAPCD2
SKA1 SKA2 SKA3 SPDL1 SPIRE1 SPIRE2 TLE6 UBXN2B ZBED3 ZW10

Set: GOBP_SPINDLE_LOCALIZATION
spindle localization
Exact source: GO:0051653
